Gene list: COL2A1
Species: Homo sapiens
Database: Enrichr library BioPlex 2017
Set type: proteins that physically interact with the named protein or belong to its complex
Resource: http://bioplex.hms.harvard.edu/

Genes (10):
MMP9, C1QTNF2, CNPY2, COL9A1, COL8A2, MMP2, COLGALT2, C1QTNF9, PLOD1, FKBP9
